# MP_INCREASED_SUSCEPTIBILITY_TO_RIBOVIRIA_INFECTION

Organism: Mus musculus
Source: MSigDB 2026.2.Mm, Mammalian Phenotype Ontology

increase in the likelihood that an organism will develop ill effects from infection with an RNA virus or viroid or from components of or toxins produced by a an RNA virus or viroid

Members (112):
Cimap2, Stx11, Bpifa1, Ifit1, Xaf1, Hcfc2, Irf7, Muc4, Ifih1, Slfn2, Myd88, Stat2, Kcnj8, Cd207, Sftpa1, Ifnar2, Cabin1, Ace2, Lst1, Egfr, Eif2ak2, Dicer1, Ebi3, Ccr6, Irf3,
Reg3g, Tlr3, Trim41, Plat, Ticam1, Sting1, Tyk2, Bsg, Stat1, Polg, Sftpd, Col1a1, Ifnlr1, Cd4, Zup1, Ifngr1, Arhgef2, Sfn, Ifit2, Sh2d1a, Sarm1, Dpp4, Socs4, Neurl3, Mmp9,
Mavs, Igha, Ikbke, Klrc1, Nlrp9b, Ubl7, Ptgdr, Selenok, Cd8a, Sertad3, Rigi, Trim65, Psmb9, Ncr1, Lrrc55os, Fas, Adar, Unc13d, Nlrp6, Gt(ROSA)26Sor, Irf4, Ifnar1, Ighm, Il36g, Cd14,
Ccr1, Ifng, Fasl, Gsdmd, Kdelr1, Irf8, Rab27a, Ppm1d, Znfx1, Nlrx1, Slamf1, Relb, Cd59a, Prf1, 1700016L21Rik, Lta, Il34, Ccr2, Dhx58, Cgas, Ifitm3, Tnf, Serpine1, Serpinb9, Ddx60,
Ppp1r14c, Kpna4, Rnasel, Ifnl3, Ccr5, Ptx3, Trim35, Ifi44, Cd70, Flt3, Ticam2, Atf2

Exact source: MP:0020913
